Organism: Bos taurus
Source: Gene Ontology annotations
Aspect: biological process
Evidence codes: IBA biological aspect of ancestor; IEA electronic annotation; ISS sequence or structural similarity

Genes annotated directly (3):
- DGKE (diacylglycerol kinase epsilon): involved in, IBA; IEA
- DGKQ (diacylglycerol kinase theta): involved in, IBA; IEA
- GAL3ST1 (galactose-3-O-sulfotransferase 1): involved in, ISS

Genes annotated directly: involved in, IEA (9):
- DGKB (diacylglycerol kinase beta)
- DGKG (diacylglycerol kinase gamma)
- DGKH (diacylglycerol kinase eta)
- DGKD (diacylglycerol kinase delta)
- DGKK (diacylglycerol kinase kappa)
- DGKZ (diacylglycerol kinase zeta)
- DGAT1 (diacylglycerol O-acyltransferase 1)
- DGKI (diacylglycerol kinase iota)
- DGKA (diacylglycerol kinase alpha)

Further genes annotated to more specific terms (224):
A0A3Q1MBJ2, A0A3Q1MI16, AADAC, ABCA3, ABHD12, ABHD12B, ABHD16A, ABHD2, ABHD3, ABHD4, ABHD5, ABHD6, ABHD8, ACP6, AGPAT1, AGPAT2, AGPAT4, ALOX15, APOA1, APOA2, APOA4, APOA5, APOB, APOC3, APOE,
ARV1, ATG14, AWAT2, BPNT1, BPNT2, CDIPT, CDS1, CDS2, CEPT1, CHKA, CHKB, CHPT1, CPS1, CWH43, DAGLA, DAGLB, DDHD1, DGAT2, DPM1, DPM2, E1B8W6, ENPP2, ETNK1, ETNK2, FABP4,
FIG4, FITM2, G1K1P6, GDPD3, GK, GK2, GK5, GNPAT, GPAM, GPAT2, GPAT3, GPAT4, HADHA, HDHD5, HYCC1, HYCC2, IMPA1, IMPA2, INPP1, INPP4A, INPP4B, INPP5A, INPP5B, INPP5D, INPP5E,
INPP5F, INPP5J, INPP5K, INPPL1, IP6K2, IP6K3, ITPKB, ITPKC, LIPC, LIPE, LIPG, LIPH, LIPI, LMF1, LOC100297709, LOC507201, LOC521746, LOC615045, LOC618076, LPCAT2, LPCAT3, LPCAT4, LPGAT1, LPIN1, LPIN3,
LPL, MBOAT1, MBOAT2, MBOAT7, MGLL, MOGAT1, MPPE1, MTM1, MTMR1, MTMR2, MTMR3, MTMR4, MTMR6, MTMR7, MTMR8, MTMR9, NAPEPLD, NR1H2, NR1H3, OC90, OCRL, PAFAH1B1, PCYT1A, PCYT1B, PCYT2,
PEMT, PGAP2, PGAP3, PGAP4, PGP, PGS1, PI4K2A, PI4K2B, PI4KA, PI4KB, PIGA, PIGB, PIGC, PIGF, PIGG, PIGH, PIGK, PIGL, PIGM, PIGN, PIGO, PIGQ, PIGS, PIGU, PIGV,
PIGW, PIGX, PIGY, PIGZ, PIK3C2A, PIK3C2B, PIK3C2G, PIK3C3, PIK3CA, PIK3CB, PIK3CD, PIK3CG, PIK3R1, PIKFYVE, PIP4K2A, PIP4K2B, PIP4K2C, PIP4P1, PIP4P2, PIP5K1A, PIP5K1B, PIP5K1C, PIP5KL1, PISD, PITPNC1,
PLA2G15, PLA2G16, PLA2G1B, PLA2G2D3, PLA2G2E, PLA2G2F, PLA2G3, PLA2G4A, PLA2G4B, PLA2G4D, PLA2G4F, PLA2G5, PLA2G6, PLA2G7, PLAAT1, PLCB1, PLCB2, PLCB4, PLCD1, PLCE1, PLCG1, PLCG2, PLCH2, PLCL2, PLD1,
PLD2, PNLIP, PNLIPRP2, PNLIPRP3, PNPLA1, PNPLA2, PNPLA3, PNPLA6, PNPLA7, PNPLA8, PTDSS1, PTDSS2, PTEN, SACM1L, SEL1L, SELENOI, SIRT1, SMPD4, SYNJ1, SYNJ2, TAMM41, TMEM68, UVRAG, VAC14

GO term: glycerolipid metabolic process
The chemical reactions and pathways involving glycerolipids, any lipid with a glycerol backbone. Diacylglycerol and phosphatidate are key lipid intermediates of glycerolipid biosynthesis.
Identifier: GO:0046486
Synonyms: glycerolipid metabolism
Parent terms: is a lipid metabolic process
Child terms with annotated genes: acylglycerol metabolic process (59); glycerophospholipid metabolic process (198); glycerolipid biosynthetic process (130); glycerolipid catabolic process (37)
